Transcription factor: CEBPA (CCAAT enhancer binding protein alpha)
Species: Homo sapiens
Database: TransmiR v3, ChIP-seq

Level 1: binding at a predicted promoter (635):
hsa-let-7a-1, hsa-let-7c, hsa-let-7d, hsa-let-7f-1, hsa-mir-101-2, hsa-mir-10226, hsa-mir-10392, hsa-mir-10394, hsa-mir-10395, hsa-mir-10396a, hsa-mir-10396b, hsa-mir-10397, hsa-mir-10398, hsa-mir-10399, hsa-mir-103b-1, hsa-mir-10400, hsa-mir-10401, hsa-mir-10522, hsa-mir-10523, hsa-mir-10526, hsa-mir-107, hsa-mir-11399, hsa-mir-11401, hsa-mir-1183, hsa-mir-1184-1,
hsa-mir-1185-1, hsa-mir-1185-2, hsa-mir-1193, hsa-mir-1197, hsa-mir-1200, hsa-mir-1204, hsa-mir-1205, hsa-mir-1206, hsa-mir-1207, hsa-mir-12119, hsa-mir-12120, hsa-mir-12124, hsa-mir-12126, hsa-mir-12127, hsa-mir-12128, hsa-mir-12129, hsa-mir-12131, hsa-mir-12136, hsa-mir-1229, hsa-mir-1231, hsa-mir-1233-2, hsa-mir-1234, hsa-mir-1238, hsa-mir-124-1, hsa-mir-1249,
hsa-mir-1255a, hsa-mir-1256, hsa-mir-125b-1, hsa-mir-125b-2, hsa-mir-126, hsa-mir-1260b, hsa-mir-1269a, hsa-mir-1271, hsa-mir-1272, hsa-mir-1278, hsa-mir-1285-2, hsa-mir-1288, hsa-mir-1296, hsa-mir-1301, hsa-mir-1302-10, hsa-mir-1302-8, hsa-mir-130a, hsa-mir-1322, hsa-mir-1343, hsa-mir-138-1, hsa-mir-138-2, hsa-mir-141, hsa-mir-142, hsa-mir-143, hsa-mir-144,
hsa-mir-145, hsa-mir-1469, hsa-mir-146a, hsa-mir-146b, hsa-mir-148a, hsa-mir-150, hsa-mir-151a, hsa-mir-153-2, hsa-mir-1537, hsa-mir-155, hsa-mir-15b, hsa-mir-16-2, hsa-mir-1827, hsa-mir-1843, hsa-mir-188, hsa-mir-191, hsa-mir-1910, hsa-mir-1914, hsa-mir-196b, hsa-mir-197, hsa-mir-1972-1, hsa-mir-1972-2, hsa-mir-1976, hsa-mir-198, hsa-mir-200c,
hsa-mir-210, hsa-mir-211, hsa-mir-2110, hsa-mir-2115, hsa-mir-2116, hsa-mir-2117, hsa-mir-219a-1, hsa-mir-2276, hsa-mir-2355, hsa-mir-23a, hsa-mir-23b, hsa-mir-24-1, hsa-mir-24-2, hsa-mir-26a-1, hsa-mir-27a, hsa-mir-27b, hsa-mir-28, hsa-mir-2861, hsa-mir-299, hsa-mir-29b-2, hsa-mir-29c, hsa-mir-3118-1, hsa-mir-3118-2, hsa-mir-3121, hsa-mir-3122,
hsa-mir-3124, hsa-mir-3129, hsa-mir-3133, hsa-mir-3136, hsa-mir-3137, hsa-mir-3139, hsa-mir-3142, hsa-mir-3143, hsa-mir-3144, hsa-mir-3145, hsa-mir-3148, hsa-mir-3151, hsa-mir-3155a, hsa-mir-3158-2, hsa-mir-3159, hsa-mir-3161, hsa-mir-3162, hsa-mir-3164, hsa-mir-3170, hsa-mir-3171, hsa-mir-3177, hsa-mir-3178, hsa-mir-3179-2, hsa-mir-3179-3, hsa-mir-3183,
hsa-mir-3184, hsa-mir-3188, hsa-mir-3189, hsa-mir-3190, hsa-mir-3193, hsa-mir-3194, hsa-mir-3197, hsa-mir-3198-1, hsa-mir-32, hsa-mir-3202-2, hsa-mir-320b-2, hsa-mir-320c-1, hsa-mir-320c-2, hsa-mir-320e, hsa-mir-323a, hsa-mir-328, hsa-mir-329-1, hsa-mir-329-2, hsa-mir-330, hsa-mir-335, hsa-mir-339, hsa-mir-33b, hsa-mir-340, hsa-mir-342, hsa-mir-34a,
hsa-mir-3529, hsa-mir-3605, hsa-mir-3609, hsa-mir-3614, hsa-mir-362, hsa-mir-3646, hsa-mir-3648-1, hsa-mir-3648-2, hsa-mir-3649, hsa-mir-3650, hsa-mir-3652, hsa-mir-3655, hsa-mir-3657, hsa-mir-3658, hsa-mir-3661, hsa-mir-3664, hsa-mir-3666, hsa-mir-3675, hsa-mir-3678, hsa-mir-3679, hsa-mir-3680-2, hsa-mir-3686, hsa-mir-3688-2, hsa-mir-3691, hsa-mir-371b,
hsa-mir-378e, hsa-mir-378f, hsa-mir-378h, hsa-mir-378i, hsa-mir-379, hsa-mir-380, hsa-mir-381, hsa-mir-3907, hsa-mir-3908, hsa-mir-3913-1, hsa-mir-3913-2, hsa-mir-3919, hsa-mir-3921, hsa-mir-3925, hsa-mir-3926-1, hsa-mir-3926-2, hsa-mir-3927, hsa-mir-3928, hsa-mir-3940, hsa-mir-3943, hsa-mir-3945, hsa-mir-3960, hsa-mir-3975, hsa-mir-411, hsa-mir-422a,
hsa-mir-424, hsa-mir-425, hsa-mir-4258, hsa-mir-4259, hsa-mir-4260, hsa-mir-4263, hsa-mir-4266, hsa-mir-4270, hsa-mir-4279, hsa-mir-4282, hsa-mir-4289, hsa-mir-4292, hsa-mir-4293, hsa-mir-4296, hsa-mir-4304, hsa-mir-4308, hsa-mir-4309, hsa-mir-4312, hsa-mir-4315-1, hsa-mir-4315-2, hsa-mir-4317, hsa-mir-4322, hsa-mir-4324, hsa-mir-4325, hsa-mir-4330,
hsa-mir-4420, hsa-mir-4422, hsa-mir-4424, hsa-mir-4427, hsa-mir-4430, hsa-mir-4432, hsa-mir-4434, hsa-mir-4435-2, hsa-mir-4436b-1, hsa-mir-4437, hsa-mir-4439, hsa-mir-4442, hsa-mir-4443, hsa-mir-4444-1, hsa-mir-4446, hsa-mir-4450, hsa-mir-4457, hsa-mir-4468, hsa-mir-4469, hsa-mir-4470, hsa-mir-4471, hsa-mir-4472-2, hsa-mir-4479, hsa-mir-4491, hsa-mir-4493,
hsa-mir-4496, hsa-mir-4497, hsa-mir-449a, hsa-mir-449b, hsa-mir-449c, hsa-mir-4503, hsa-mir-4513, hsa-mir-4514, hsa-mir-4516, hsa-mir-4517, hsa-mir-4519, hsa-mir-451a, hsa-mir-4520-2, hsa-mir-4521, hsa-mir-4522, hsa-mir-4523, hsa-mir-4524a, hsa-mir-4524b, hsa-mir-4526, hsa-mir-4530, hsa-mir-4534, hsa-mir-4633, hsa-mir-4635, hsa-mir-4640, hsa-mir-4645,
hsa-mir-4648, hsa-mir-4649, hsa-mir-4651, hsa-mir-4653, hsa-mir-4658, hsa-mir-4659b, hsa-mir-4660, hsa-mir-4662b, hsa-mir-4663, hsa-mir-4664, hsa-mir-4665, hsa-mir-4666a, hsa-mir-4667, hsa-mir-4670, hsa-mir-4672, hsa-mir-4674, hsa-mir-4676, hsa-mir-4677, hsa-mir-4678, hsa-mir-4680, hsa-mir-4681, hsa-mir-4688, hsa-mir-4691, hsa-mir-4696, hsa-mir-4703,
hsa-mir-4706, hsa-mir-4712, hsa-mir-4713, hsa-mir-4718, hsa-mir-4721, hsa-mir-4722, hsa-mir-4726, hsa-mir-4728, hsa-mir-4729, hsa-mir-4732, hsa-mir-4734, hsa-mir-4736, hsa-mir-4737, hsa-mir-4738, hsa-mir-4742, hsa-mir-4745, hsa-mir-4746, hsa-mir-4747, hsa-mir-4749, hsa-mir-4751, hsa-mir-4752, hsa-mir-4753, hsa-mir-4754, hsa-mir-4756, hsa-mir-4757,
hsa-mir-4758, hsa-mir-4759, hsa-mir-4760, hsa-mir-4761, hsa-mir-4765, hsa-mir-4766, hsa-mir-4767, hsa-mir-4772, hsa-mir-4773-2, hsa-mir-4774, hsa-mir-4776-2, hsa-mir-4793, hsa-mir-4795, hsa-mir-4796, hsa-mir-4802, hsa-mir-483, hsa-mir-484, hsa-mir-486-1, hsa-mir-487b, hsa-mir-492, hsa-mir-494, hsa-mir-495, hsa-mir-5004, hsa-mir-5009, hsa-mir-500a,
hsa-mir-500b, hsa-mir-501, hsa-mir-502, hsa-mir-503, hsa-mir-5087, hsa-mir-5093, hsa-mir-5094, hsa-mir-5100, hsa-mir-516b-2, hsa-mir-5186, hsa-mir-5187, hsa-mir-5188, hsa-mir-5190, hsa-mir-5191, hsa-mir-5192, hsa-mir-5193, hsa-mir-5194, hsa-mir-5196, hsa-mir-526a-2, hsa-mir-532, hsa-mir-539, hsa-mir-543, hsa-mir-544a, hsa-mir-544b, hsa-mir-548a-2,
hsa-mir-548aa-2, hsa-mir-548ah, hsa-mir-548ar, hsa-mir-548as, hsa-mir-548au, hsa-mir-548aw, hsa-mir-548ax, hsa-mir-548ay, hsa-mir-548az, hsa-mir-548b, hsa-mir-548c, hsa-mir-548e, hsa-mir-548h-2, hsa-mir-548h-5, hsa-mir-548j, hsa-mir-548o, hsa-mir-548v, hsa-mir-548x-2, hsa-mir-548z, hsa-mir-549a, hsa-mir-550a-2, hsa-mir-550a-3, hsa-mir-550b-1, hsa-mir-5572, hsa-mir-558,
hsa-mir-5583-1, hsa-mir-5584, hsa-mir-5589, hsa-mir-562, hsa-mir-563, hsa-mir-564, hsa-mir-568, hsa-mir-5682, hsa-mir-5684, hsa-mir-5687, hsa-mir-5688, hsa-mir-5689, hsa-mir-569, hsa-mir-5690, hsa-mir-5692a-2, hsa-mir-5692c-2, hsa-mir-5693, hsa-mir-5696, hsa-mir-5698, hsa-mir-5702, hsa-mir-5704, hsa-mir-5707, hsa-mir-575, hsa-mir-5787, hsa-mir-580,
hsa-mir-582, hsa-mir-583, hsa-mir-591, hsa-mir-595, hsa-mir-597, hsa-mir-600, hsa-mir-601, hsa-mir-602, hsa-mir-603, hsa-mir-606, hsa-mir-6071, hsa-mir-6076, hsa-mir-6077, hsa-mir-608, hsa-mir-6080, hsa-mir-6081, hsa-mir-6088, hsa-mir-609, hsa-mir-6124, hsa-mir-6125, hsa-mir-6129, hsa-mir-6131, hsa-mir-617, hsa-mir-618, hsa-mir-620,
hsa-mir-621, hsa-mir-623, hsa-mir-624, hsa-mir-626, hsa-mir-627, hsa-mir-629, hsa-mir-632, hsa-mir-636, hsa-mir-637, hsa-mir-639, hsa-mir-640, hsa-mir-642a, hsa-mir-642b, hsa-mir-646, hsa-mir-647, hsa-mir-648, hsa-mir-649, hsa-mir-650, hsa-mir-6501, hsa-mir-6505, hsa-mir-6506, hsa-mir-651, hsa-mir-6512, hsa-mir-6514, hsa-mir-6515,
hsa-mir-6529, hsa-mir-655, hsa-mir-659, hsa-mir-660, hsa-mir-661, hsa-mir-663a, hsa-mir-664a, hsa-mir-6715b, hsa-mir-6716, hsa-mir-6717, hsa-mir-6720, hsa-mir-6721, hsa-mir-6722, hsa-mir-6724-1, hsa-mir-6724-2, hsa-mir-6724-3, hsa-mir-6724-4, hsa-mir-6728, hsa-mir-6729, hsa-mir-6731, hsa-mir-6732, hsa-mir-6736, hsa-mir-6737, hsa-mir-6738, hsa-mir-6739,
hsa-mir-6742, hsa-mir-6744, hsa-mir-6745, hsa-mir-6746, hsa-mir-6753, hsa-mir-6754, hsa-mir-6756, hsa-mir-676, hsa-mir-6762, hsa-mir-6763, hsa-mir-6769b, hsa-mir-6771, hsa-mir-6773, hsa-mir-6774, hsa-mir-6775, hsa-mir-6776, hsa-mir-6777, hsa-mir-6779, hsa-mir-6780a, hsa-mir-6784, hsa-mir-6785, hsa-mir-6787, hsa-mir-6792, hsa-mir-6794, hsa-mir-6796,
hsa-mir-6800, hsa-mir-6806, hsa-mir-6810, hsa-mir-6811, hsa-mir-6820, hsa-mir-6823, hsa-mir-6829, hsa-mir-6832, hsa-mir-6835, hsa-mir-6840, hsa-mir-6842, hsa-mir-6843, hsa-mir-6844, hsa-mir-6848, hsa-mir-6849, hsa-mir-6850, hsa-mir-6859-1, hsa-mir-6859-2, hsa-mir-6861, hsa-mir-6867, hsa-mir-6868, hsa-mir-6871, hsa-mir-6872, hsa-mir-6879, hsa-mir-6880,
hsa-mir-6881, hsa-mir-7-1, hsa-mir-7-3, hsa-mir-7107, hsa-mir-7108, hsa-mir-7109, hsa-mir-7110, hsa-mir-7112, hsa-mir-7113, hsa-mir-7150, hsa-mir-7151, hsa-mir-7153, hsa-mir-7155, hsa-mir-7157, hsa-mir-7159, hsa-mir-7161, hsa-mir-718, hsa-mir-758, hsa-mir-759, hsa-mir-760, hsa-mir-765, hsa-mir-766, hsa-mir-7704, hsa-mir-7845, hsa-mir-7852,
hsa-mir-7855, hsa-mir-7973-1, hsa-mir-7973-2, hsa-mir-7975, hsa-mir-7977, hsa-mir-8053, hsa-mir-8057, hsa-mir-8066, hsa-mir-8067, hsa-mir-8068, hsa-mir-8072, hsa-mir-8075, hsa-mir-8076, hsa-mir-8079, hsa-mir-8085, hsa-mir-8086, hsa-mir-885, hsa-mir-889, hsa-mir-9-3, hsa-mir-922, hsa-mir-939, hsa-mir-941-1, hsa-mir-941-2, hsa-mir-941-3, hsa-mir-941-4,
hsa-mir-941-5, hsa-mir-944, hsa-mir-9500, hsa-mir-9718, hsa-mir-9898, hsa-mir-9902-1, hsa-mir-9902-2, hsa-mir-9903, hsa-mir-9986, hsa-mir-99a

Level 2: binding at a promoter supported by high-throughput data (271):
hsa-mir-4518, hsa-mir-30d, hsa-mir-4506, hsa-mir-106b, hsa-mir-4453, hsa-mir-3618, hsa-mir-128-1, hsa-mir-3610, hsa-mir-4642, hsa-mir-6735, hsa-mir-5091, hsa-mir-6836, hsa-mir-3192, hsa-mir-664b, hsa-mir-1307, hsa-mir-4748, hsa-mir-548d-1, hsa-mir-6834, hsa-mir-216b, hsa-mir-1282, hsa-mir-4285, hsa-mir-8055, hsa-mir-6500, hsa-mir-6733, hsa-mir-6797,
hsa-mir-6730, hsa-mir-6894, hsa-mir-6743, hsa-mir-616, hsa-mir-15a, hsa-mir-6789, hsa-mir-6873, hsa-mir-4779, hsa-mir-4685, hsa-mir-3134, hsa-mir-7976, hsa-mir-6882, hsa-mir-4459, hsa-mir-4515, hsa-mir-6791, hsa-mir-761, hsa-mir-8077, hsa-mir-6780b, hsa-mir-4440, hsa-mir-6798, hsa-mir-1284, hsa-mir-3662, hsa-mir-3157, hsa-mir-3154, hsa-mir-29b-1,
hsa-mir-7162, hsa-mir-3173, hsa-mir-4727, hsa-mir-4714, hsa-mir-6513, hsa-mir-30b, hsa-mir-183, hsa-mir-589, hsa-mir-6886, hsa-mir-1825, hsa-mir-6847, hsa-mir-8082, hsa-mir-1908, hsa-mir-6859-3, hsa-mir-6747, hsa-mir-628, hsa-mir-4744, hsa-mir-4741, hsa-mir-5591, hsa-mir-22, hsa-mir-33a, hsa-mir-4295, hsa-mir-4500, hsa-mir-4257, hsa-mir-7847,
hsa-mir-1281, hsa-mir-6504, hsa-mir-4669, hsa-mir-4451, hsa-mir-6727, hsa-mir-6846, hsa-mir-1236, hsa-mir-3179-4, hsa-mir-4647, hsa-mir-6851, hsa-mir-3125, hsa-mir-5096, hsa-mir-3130-2, hsa-mir-25, hsa-mir-140, hsa-mir-4781, hsa-mir-4421, hsa-mir-612, hsa-mir-29a, hsa-mir-7850, hsa-mir-4654, hsa-mir-5047, hsa-mir-6758, hsa-mir-5010, hsa-mir-378d-2,
hsa-mir-6804, hsa-mir-6889, hsa-mir-3128, hsa-mir-95, hsa-mir-3654, hsa-let-7a-2, hsa-mir-4485, hsa-mir-6772, hsa-mir-1227, hsa-mir-877, hsa-mir-100, hsa-mir-6890, hsa-mir-21, hsa-mir-5588, hsa-mir-6883, hsa-mir-6749, hsa-mir-1243, hsa-mir-4750, hsa-mir-581, hsa-mir-378j, hsa-mir-4646, hsa-mir-3613, hsa-mir-548s, hsa-mir-4644, hsa-mir-548al,
hsa-mir-7641-2, hsa-mir-3146, hsa-mir-223, hsa-mir-590, hsa-mir-148b, hsa-mir-5089, hsa-mir-6895, hsa-mir-635, hsa-mir-3611, hsa-mir-4999, hsa-mir-5582, hsa-mir-3160-1, hsa-mir-1306, hsa-mir-1539, hsa-mir-182, hsa-mir-3653, hsa-mir-6801, hsa-mir-130b, hsa-mir-3064, hsa-mir-6132, hsa-mir-3922, hsa-mir-6502, hsa-mir-199b, hsa-mir-7854, hsa-mir-1248,
hsa-mir-5695, hsa-mir-3175, hsa-mir-6852, hsa-mir-4707, hsa-mir-1294, hsa-mir-7111, hsa-mir-4441, hsa-mir-4668, hsa-mir-7848, hsa-mir-491, hsa-mir-6799, hsa-mir-5088, hsa-mir-4800, hsa-mir-6813, hsa-mir-6831, hsa-mir-6079, hsa-mir-4690, hsa-mir-630, hsa-mir-181b-2, hsa-mir-3163, hsa-mir-7705, hsa-mir-4773-1, hsa-mir-1302-5, hsa-mir-7706, hsa-mir-3138,
hsa-mir-6802, hsa-mir-2467, hsa-mir-101-1, hsa-mir-607, hsa-mir-593, hsa-mir-8063, hsa-mir-26b, hsa-mir-638, hsa-mir-548at, hsa-mir-1303, hsa-mir-4655, hsa-mir-6766, hsa-mir-4512, hsa-mir-3150b, hsa-mir-186, hsa-mir-1304, hsa-let-7i, hsa-mir-324, hsa-mir-6833, hsa-mir-505, hsa-mir-6759, hsa-mir-4804, hsa-mir-454, hsa-mir-93, hsa-mir-4782,
hsa-mir-6793, hsa-mir-4300, hsa-mir-1909, hsa-mir-30c-1, hsa-mir-3677, hsa-mir-30e, hsa-mir-4482, hsa-mir-943, hsa-mir-4684, hsa-mir-3199-2, hsa-mir-619, hsa-mir-2278, hsa-mir-6857, hsa-mir-4659a, hsa-mir-1255b-2, hsa-mir-3671, hsa-mir-4448, hsa-mir-6866, hsa-mir-301b, hsa-mir-6807, hsa-mir-4438, hsa-mir-548o-2, hsa-mir-6825, hsa-mir-6869, hsa-mir-6516,
hsa-mir-658, hsa-mir-3973, hsa-mir-4661, hsa-mir-2909, hsa-mir-3115, hsa-mir-940, hsa-mir-6070, hsa-mir-937, hsa-let-7g, hsa-mir-556, hsa-mir-6853, hsa-mir-16-1, hsa-mir-103a-2, hsa-mir-3179-1, hsa-mir-548am, hsa-mir-3909, hsa-mir-181a-2, hsa-mir-4428, hsa-mir-3690-1, hsa-mir-4461, hsa-mir-4326, hsa-mir-5706, hsa-mir-3165, hsa-mir-96, hsa-mir-3651,
hsa-mir-6726, hsa-mir-6803, hsa-mir-6783, hsa-mir-345, hsa-mir-6718, hsa-mir-6755, hsa-mir-3917, hsa-mir-6782, hsa-mir-613, hsa-mir-4671, hsa-mir-3198-2, hsa-mir-6805, hsa-mir-6741, hsa-mir-762, hsa-mir-3140, hsa-mir-301a, hsa-mir-4673, hsa-mir-4657, hsa-mir-423, hsa-mir-6750, hsa-mir-643
